MARK2 (Homo sapiens): relations recorded in curated interaction databases

MARK2 interacts with ACTR2 (BioGRID) [PMID 35271311]; AFDN (BioGRID) [PMID 34079125]; AGO1 (BioGRID) [PMID 36736316]; AGO2 (BioGRID) [PMID 36736316]; AGO3 (BioGRID) [PMID 36736316]; AGO4 (BioGRID) [PMID 36736316]; AKR7L (BioGRID) [PMID 33961781]; AKT1 (BioGRID) [PMID 18292230]; AP2M1 (IntAct/BioGRID) [PMID 26496610]; APC (BioGRID) [PMID 26496610]; APEX1 (BioGRID) [PMID 28986522]; APOO (BioGRID) [PMID 32877691]; ARF6 (BioGRID) [PMID 34079125]; ARHGEF2 (IntAct/BioGRID) [PMID 19615732, 21513698, 22072711, 29089450]; ARL8A (BioGRID) [PMID 35271311]; ARL8B (BioGRID) [PMID 35271311]; ATG16L1 (BioGRID) [PMID 30196744]; ATG9A (BioGRID) [PMID 34369648]; AURKB (BioGRID) [PMID 23443559]; B3GAT1 (BioGRID) [PMID 34079125]; BAIAP2 (BioGRID) [PMID 24165937]; C11orf52 (BioGRID) [PMID 34079125]; C11orf58 (IntAct/BioGRID) [PMID 19615732]; CAMK1 (BioGRID) [PMID 17442826]; CAMSAP2 (IntAct/BioGRID) [PMID 26496610].
MARK2 interacts with CAPZA1 (IntAct/BioGRID) [PMID 26496610, 32707033]; CAPZA2 (IntAct/BioGRID) [PMID 26496610]; CAPZB (IntAct/BioGRID) [PMID 26496610, 32707033]; CASK (BioGRID) [PMID 30217970]; CAV1 (BioGRID) [PMID 34079125]; CAV3 (IntAct/BioGRID) [PMID 28514442]; CBY1 (IntAct/BioGRID) [PMID 27173435]; CCDC6 (BioGRID) [PMID 32062451]; CCDC8 (BioGRID) [PMID 24711643]; CCDC82 (IntAct/BioGRID) [PMID 26496610]; CCDC9 (BioGRID) [PMID 35271311]; CD44 (BioGRID) [PMID 31080060]; CDC14A (BioGRID) [PMID 28675297]; CDC37 (BioGRID) [PMID 35831314]; CDC42 (BioGRID) [PMID 31871319]; CDC5L (IntAct/BioGRID) [PMID 20467437]; CDH1 (BioGRID) [PMID 25468996]; CDH19 (BioGRID) [PMID 28514442]; CDK15 (BioGRID) [PMID 26186194]; CDKN1A (BioGRID) [PMID 23443559]; CEP57 (BioGRID) [PMID 23443559]; CEP85L (IntAct/BioGRID) [PMID 19615732, 33961781]; CEP89 (IntAct/BioGRID) [PMID 26638075]; CERT1 (IntAct/BioGRID) [PMID 19615732, 28514442, 33961781]; CFTR (IntAct) [PMID 36012204].
MARK2 interacts with CLASP1 (IntAct/BioGRID) [PMID 26496610]; CLASP2 (IntAct/BioGRID) [PMID 19615732, 26496610, 35271311]; CREB1 (IntAct) [PMID 18626018]; CREBBP (BioGRID) [PMID 35469920]; CXADR (BioGRID) [PMID 34079125]; CYLD (IntAct) [PMID 31585087]; DAPK1 (IntAct/BioGRID) [PMID 32707033]; DCTN1 (IntAct/BioGRID) [PMID 26638075, 34079125]; DDRGK1 (BioGRID) [PMID 32807901]; DDX60L (BioGRID) [PMID 36736316]; DHRS12 (BioGRID) [PMID 36736316]; DIRAS3 (BioGRID) [PMID 34079125]; DLG5 (IntAct/BioGRID) [PMID 26496610]; DMD (BioGRID) [PMID 19945424]; DNAJC5 (BioGRID) [PMID 33957083]; DNAJC5B (BioGRID) [PMID 33957083]; DOK3 (IntAct) [PMID 31585087]; DTNA (IntAct/BioGRID) [PMID 19615732, 36736316]; DTNB (BioGRID) [PMID 36736316]; DTX2 (BioGRID) [PMID 35198878]; DVL2 (BioGRID) [PMID 36398662]; DVL3 (HPRD) [PMID 11433294]; EBAG9 (BioGRID) [PMID 34079125]; EGFR (IntAct/BioGRID) [PMID 35384245]; EIF2A (BioGRID) [PMID 33705388].
MARK2 interacts with EPB41L4A (BioGRID) [PMID 34079125]; ESR1 (IntAct/BioGRID) [PMID 31527615]; ESR2 (BioGRID) [PMID 29509190]; EZR (BioGRID) [PMID 34079125]; FBXL16 (IntAct/BioGRID) [PMID 26496610]; FBXO7 (BioGRID) [PMID 27503909]; FGF13 (BioGRID) [PMID 33961781]; FLOT1 (BioGRID) [PMID 34079125]; FLT3 (IntAct) [PMID 31585087]; FRYL (IntAct/BioGRID) [PMID 26496610]; FUCA1 (IntAct/BioGRID) [PMID 19615732, 28514442, 33961781, 36736316]; GAB1 (BioGRID) [PMID 22883624]; GAB2 (BioGRID) [PMID 22883624]; GAREM1 (IntAct) [PMID 31585087]; GARRE1 (BioGRID) [PMID 29395067]; GJA1 (BioGRID) [PMID 34079125]; GJD3 (BioGRID) [PMID 34079125]; GLDC (BioGRID) [PMID 34244482]; GLI1 (BioGRID) [PMID 31462707]; GPRASP1 (IntAct/BioGRID) [PMID 19615732]; GPSM3 (BioGRID) [PMID 33961781]; GSK3A (BioGRID) [PMID 27684187]; GSK3B (HPRD) [PMID 16257959]; GSPT1 (BioGRID) [PMID 35271311]; HDAC4 (BioGRID) [PMID 27684187].
MARK2 interacts with HDAC7 (BioGRID) [PMID 16980613]; HDLBP (BioGRID) [PMID 36244648]; HERC2 (IntAct/BioGRID) [PMID 26496610]; HNRNPA1 (BioGRID) [PMID 25324306]; HRAS (IntAct/BioGRID) [PMID 30194290, 30442766, 30639242]; HSP90AA1 (BioGRID) [PMID 35831314]; HSP90AB1 (BioGRID) [PMID 35831314]; HSPA1A (HPRD) [PMID 16306228]; HSPA1B (HPRD) [PMID 16306228]; HSPA4 (BioGRID) [PMID 35831314]; HTRA4 (IntAct/BioGRID) [PMID 31470122]; IFI16 (BioGRID) [PMID 31665637]; INSR (IntAct/BioGRID) [PMID 35384245]; JAKMIP1 (BioGRID) [PMID 35271311]; KCNE3 (BioGRID) [PMID 33961781]; KCNJ2 (IntAct) [PMID 32541000]; KCNK3 (IntAct) [PMID 36012204]; KDR (IntAct) [PMID 31585087]; KIF13B (IntAct/BioGRID) [PMID 19615732, 20194617]; KIF5B (IntAct/BioGRID) [PMID 19615732]; KIFAP3 (BioGRID) [PMID 30217970]; KRAS (IntAct/BioGRID) [PMID 30194290, 30442766, 30639242, 34079125, 35271311]; LAMP1 (IntAct/BioGRID) [PMID 29568061, 34079125]; LAMP2 (BioGRID) [PMID 34079125]; LAMP3 (BioGRID) [PMID 34079125].
MARK2 interacts with LAMTOR1 (BioGRID) [PMID 34079125]; LCK (BioGRID) [PMID 34079125]; LDHD (BioGRID) [PMID 26496610]; LMAN1 (BioGRID) [PMID 34079125]; LRRK2 (IntAct) [PMID 31046837]; LYN (BioGRID) [PMID 34079125]; MACC1 (BioGRID) [PMID 33961781]; MANSC1 (IntAct/BioGRID) [PMID 28514442]; MAP3K3 (IntAct/BioGRID/HPRD) [PMID 14743216]; MAPK13 (IntAct) [PMID 31585087]; MAPK8 (IntAct) [PMID 31585087]; MAPRE3 (BioGRID) [PMID 34079125]; MAPT (IntAct/BioGRID) [PMID 23001711, 23666762, 24251416, 26269332, 35063084]; MARCKS (BioGRID) [PMID 34079125]; MARK1 (IntAct/BioGRID/HPRD) [PMID 16306228, 19615732]; MARK3 (IntAct/BioGRID/HPRD) [PMID 16306228, 19615732, 32707033, 35271311]; MARK4 (BioGRID/HPRD) [PMID 16306228, 19615732]; MIS12 (BioGRID) [PMID 35271311]; MKI67 (IntAct/BioGRID) [PMID 26949251]; MRPL22 (IntAct/BioGRID) [PMID 32707033]; MTCL1 (IntAct/BioGRID) [PMID 19615732, 20360068, 23902687, 26496610, 32707033]; MTCL2 (IntAct/BioGRID) [PMID 26496610, 32707033]; MYC (BioGRID) [PMID 35013218]; MYCN (BioGRID) [PMID 35013218]; NAP1L5 (IntAct/BioGRID) [PMID 26186194, 28514442].
MARK2 interacts with NEDD4 (BioGRID) [PMID 19953087]; NEDD4L (BioGRID) [PMID 19953087]; NRAS (IntAct/BioGRID) [PMID 30194290, 30442766, 30639242]; NRROS (IntAct/BioGRID) [PMID 28514442, 33961781]; NTRK1 (IntAct/BioGRID) [PMID 25921289, 35384245]; NUAK2 (IntAct/BioGRID) [PMID 28514442]; NUP42 (IntAct/BioGRID) [PMID 26496610]; OCLN (BioGRID) [PMID 34079125]; PANX1 (BioGRID) [PMID 34079125]; PARD3 (BioGRID) [PMID 22883624, 34079125]; PARD3B (BioGRID) [PMID 30217970]; PARD6A (BioGRID/HPRD) [PMID 14676191]; PARD6G (BIND/IntAct/BioGRID) [PMID 14676191]; PARP1 (BioGRID) [PMID 35013556]; PCM1 (BioGRID) [PMID 32062451]; PDCD7 (IntAct/BioGRID) [PMID 26496610]; PFDN2 (BioGRID) [PMID 35831314]; PHB2 (BioGRID) [PMID 33961781]; PHLPP1 (IntAct/BioGRID) [PMID 19615732]; PINK1 (BioGRID) [PMID 22238344]; PKD1 (BioGRID) [PMID 19011111]; PKHD1 (BioGRID) [PMID 22883624, 34079125]; PKM (IntAct) [PMID 24606918]; PLEKHA4 (BioGRID) [PMID 31091453]; PMPCA (IntAct/BioGRID) [PMID 19615732].
MARK2 interacts with PPP2R1A (IntAct/BioGRID) [PMID 26496610]; PPP2R2B (BioGRID) [PMID 33961781]; PPP2R5E (IntAct/BioGRID) [PMID 26496610, 32707033]; PPP6R2 (BioGRID) [PMID 36736316]; PRDX3 (IntAct/BioGRID) [PMID 26496610]; PRKAA1 (BioGRID) [PMID 16306228]; PRKACA (BioGRID) [PMID 33957083]; PRKCE (BioGRID) [PMID 19011111]; PRKCI (IntAct/BioGRID) [PMID 15324659, 19615732]; PRKD1 (IntAct/DIP) [PMID 19011111]; PRKN (BioGRID) [PMID 35256949]; PRP4K (IntAct) [PMID 31585087]; PRPF40A (BioGRID) [PMID 35271311]; PTBP3 (IntAct) [PMID 22575643]; PTPA (BioGRID) [PMID 15324659]; PTPRA (BioGRID) [PMID 32062451]; PTPRC (IntAct) [PMID 31585087]; PTPRD (IntAct/BioGRID) [PMID 22305495]; RAB11A (BioGRID) [PMID 34079125]; RAB11FIP2 (BioGRID) [PMID 16775013]; RAB2A (BioGRID) [PMID 34079125]; RAB35 (BioGRID) [PMID 34079125]; RAB5A (BioGRID) [PMID 34079125]; RAB5C (BioGRID) [PMID 34079125]; RAB9A (BioGRID) [PMID 34079125].
MARK2 interacts with RAC1 (BioGRID) [PMID 31871319]; RAC2 (BioGRID) [PMID 31871319]; RAC3 (BioGRID) [PMID 31871319]; RAF1 (BioGRID) [PMID 36244648]; RANBP9 (BioGRID) [PMID 34383978, 35833506]; RBM25 (BioGRID) [PMID 35271311]; RC3H1 (BioGRID) [PMID 30209976]; RC3H2 (BioGRID) [PMID 30209976]; RET (BioGRID) [PMID 32062451]; RHOA (BioGRID) [PMID 22072711, 31871319]; RHOB (BioGRID) [PMID 31871319, 34079125]; RHOC (BioGRID) [PMID 31871319]; RHOD (BioGRID) [PMID 31871319]; RHOF (BioGRID) [PMID 31871319]; RHOG (BioGRID) [PMID 31871319]; RHOH (BioGRID) [PMID 31871319]; RHOJ (BioGRID) [PMID 31871319]; RHOQ (BioGRID) [PMID 31871319]; RHOU (BioGRID) [PMID 31871319]; RHOV (BioGRID) [PMID 31871319]; RMDN3 (BioGRID) [PMID 32877691]; RND1 (BioGRID) [PMID 31871319]; RND2 (BioGRID) [PMID 31871319]; RND3 (BioGRID) [PMID 31871319]; RNF41 (BioGRID) [PMID 24259665].
MARK2 interacts with ROR2 (IntAct/BioGRID) [PMID 35384245]; RPA2 (BioGRID) [PMID 30217970]; RSF1 (IntAct/BioGRID) [PMID 26496610]; RYBP (IntAct) [PMID 34316702]; SFN (IntAct/BioGRID) [PMID 15778465, 36736316]; SH3PXD2A (BioGRID) [PMID 36736316]; SHF (IntAct) [PMID 31585087]; SIX2 (IntAct/BioGRID) [PMID 28514442]; SMAD4 (BioGRID) [PMID 31932471]; SMURF1 (BioGRID) [PMID 20804422]; SNTB1 (BioGRID) [PMID 36736316]; SNTB2 (IntAct/BioGRID) [PMID 19615732, 36736316]; SOX2 (BioGRID) [PMID 34732716]; SQSTM1 (IntAct) [PMID 20562859]; STIM1 (BioGRID) [PMID 36736316]; STK11 (BioGRID/HPRD) [PMID 14976552, 16396636]; STK3 (BioGRID) [PMID 31080060]; STK4 (BioGRID) [PMID 31080060]; STX4 (BioGRID) [PMID 34079125]; STX6 (BioGRID) [PMID 34079125]; STX7 (BioGRID) [PMID 34079125]; STYK1 (IntAct/BioGRID) [PMID 35384245]; TADA2A (BioGRID) [PMID 20508642]; TAOK1 (IntAct/DIP) [PMID 19966800]; TMCC2 (IntAct/BioGRID) [PMID 28514442, 33961781].
MARK2 interacts with TMEM17 (IntAct/BioGRID) [PMID 26638075]; TMEM74 (BioGRID) [PMID 33961781]; TOMM70 (IntAct) [PMID 32353859, 32511329, 33060197]; TP53 (IntAct) [PMID 20227041]; TPX2 (BioGRID) [PMID 36736316]; TRAPPC11 (BioGRID) [PMID 35271311]; TRAPPC2 (BioGRID) [PMID 35271311]; TRAPPC2B (BioGRID) [PMID 35271311]; TRIM36 (BioGRID) [PMID 34079125]; TRIM67 (BioGRID) [PMID 36215168]; UBE2O (BioGRID) [PMID 36273042]; UFL1 (BioGRID) [PMID 32807901]; USP21 (IntAct/BioGRID) [PMID 19615732, 22298430]; UTP18 (IntAct/BioGRID) [PMID 19615732]; UTRN (IntAct/BioGRID) [PMID 19615732, 19945424, 35271311, 36736316]; VCP (BioGRID) [PMID 23383273]; VIRMA (BioGRID) [PMID 29507755]; WDR46 (IntAct/BioGRID) [PMID 26496610]; WDR6 (IntAct/BioGRID) [PMID 32707033]; YWHAB (IntAct/BioGRID/HPRD) [PMID 15324659, 16959763, 24255178, 28514442, 32707033, 33961781 and 4 more]; YWHAE (IntAct/BioGRID/HPRD) [PMID 16306228, 16968750, 17979178, 32707033, 35271311, 35831314 and 2 more]; YWHAG (IntAct/BioGRID) [PMID 15324659, 16959763, 17353931, 28514442, 32707033, 33961781 and 4 more]; YWHAH (IntAct/BioGRID) [PMID 14676191, 16959763, 17979178, 19553522, 19615732, 28514442 and 6 more]; YWHAQ (IntAct/BioGRID) [PMID 15161933, 17353931, 19011111, 19553522, 28514442, 32707033 and 5 more]; YWHAZ (IntAct/BioGRID/HPRD) [PMID 11257119, 14676191, 15161933, 15324659, 16306228, 28514442 and 6 more].
MARK2 interacts with ZFPL1 (BioGRID) [PMID 34079125]; ZRANB1 (BioGRID) [PMID 35944360].
MARK2 is in a complex with CDC37 (CORUM) [PMID 14743216]; HSP90AA1 (CORUM) [PMID 14743216]; HSP90AB1 (CORUM) [PMID 14743216]; HSPA4 (CORUM) [PMID 14743216]; MAP2K5 (CORUM) [PMID 14743216]; MAP3K3 (CORUM) [PMID 14743216]; PDRG1 (CORUM) [PMID 14743216]; PFDN2 (CORUM) [PMID 14743216]; TRAF7 (CORUM) [PMID 14743216]; YWHAB (CORUM) [PMID 14743216]; YWHAE (CORUM) [PMID 14743216]; YWHAG (CORUM) [PMID 14743216]; YWHAH (CORUM) [PMID 14743216]; YWHAQ (CORUM) [PMID 14743216]; YWHAZ (CORUM) [PMID 14743216].